# inhibin A complex

Organism: Mus musculus
Source: Gene Ontology annotations
Aspect: cellular component
Evidence codes: IEA electronic annotation; ISO sequence orthology; ISS sequence or structural similarity

Heterodimeric hormone composed of an inhibin alpha subunit complexed with an inhibin beta-A subunit.

Genes annotated directly (2):
- Inha (inhibin alpha): part of, ISO; IEA
- Inhba (inhibin beta-A): part of, ISS; ISO; IEA

Identifier: GO:0043512
Parent terms: is a inhibin complex
